microRNA set: CDKN2AIPNL
Species: Homo sapiens
Database: miEAA, miRTarBase mature

microRNAs (79):
- hsa-miR-106a-5p
- hsa-miR-106b-5p
- hsa-miR-1234-3p
- hsa-miR-126-5p
- hsa-miR-1273h-5p
- hsa-miR-1306-5p
- hsa-miR-148a-5p
- hsa-miR-149-3p
- hsa-miR-150-5p
- hsa-miR-15a-5p
- hsa-miR-15b-5p
- hsa-miR-16-5p
- hsa-miR-17-5p
- hsa-miR-1827
- hsa-miR-186-3p
- hsa-miR-1910-3p
- hsa-miR-195-5p
- hsa-miR-205-5p
- hsa-miR-20a-5p
- hsa-miR-20b-5p
- hsa-miR-2467-3p
- hsa-miR-302a-3p
- hsa-miR-302b-3p
- hsa-miR-302c-3p
- hsa-miR-302d-3p
- hsa-miR-302e
- hsa-miR-30b-3p
- hsa-miR-3115
- hsa-miR-3192-5p
- hsa-miR-3612
- hsa-miR-3689a-3p
- hsa-miR-3689b-3p
- hsa-miR-3689c
- hsa-miR-372-3p
- hsa-miR-373-3p
- hsa-miR-374a-5p
- hsa-miR-377-5p
- hsa-miR-4257
- hsa-miR-4279
- hsa-miR-4537
- hsa-miR-455-3p
- hsa-miR-4668-5p
- hsa-miR-4728-5p
- hsa-miR-4731-5p
- hsa-miR-4795-3p
- hsa-miR-490-3p
- hsa-miR-5089-5p
- hsa-miR-512-3p
- hsa-miR-5193
- hsa-miR-519d-3p
- hsa-miR-520a-3p
- hsa-miR-520b-3p
- hsa-miR-520c-3p
- hsa-miR-520d-3p
- hsa-miR-520e-3p
- hsa-miR-520g-3p
- hsa-miR-520h
- hsa-miR-526b-3p
- hsa-miR-556-3p
- hsa-miR-5589-5p
- hsa-miR-6086
- hsa-miR-619-5p
- hsa-miR-6499-3p
- hsa-miR-650
- hsa-miR-6506-5p
- hsa-miR-6511a-5p
- hsa-miR-6516-5p
- hsa-miR-660-3p
- hsa-miR-6778-3p
- hsa-miR-6779-5p
- hsa-miR-6780a-5p
- hsa-miR-6785-5p
- hsa-miR-6799-5p
- hsa-miR-6883-5p
- hsa-miR-7106-5p
- hsa-miR-7107-5p
- hsa-miR-7851-3p
- hsa-miR-92a-3p
- hsa-miR-93-5p
